# ZNF487 (zinc finger protein 487)

Organism: Homo sapiens
Source: ChEA3 tissue library, circulatory
Content: genes co-expressed with the factor in samples of this tissue

Co-expressed genes (300):
ZNG1F, CAMKMT, LIN28A, GVQW1, RP11-123C21.2, BSPRY, NIM1K, DUSP28, ALOX12P2, NCCRP1, CCDC162P, RP4-635E18.9, KCNJ11, AC074141.3, GRIP1, AC005752.10, CTD-2026D20.3, RAB42, NRG4, SNTG2, ZNF169, CNGB1, CCDC38, FOXL2NB, PSMD10P2,
SIGLEC11, RP11-809N15.3, RD3, C16orf89, SLC30A8, ZNF716, TMPRSS11B, DMC1, NLRP11, RNF223, KIAA1210, VENTXP4, ACTL11P, ARK2N, ABCC13, PAX1, LIX1, ADAM5, KLHDC1, CTD-2651B20.4, PLEKHH1, HMGN1P10, AMER2, TSLIG1, RAET1E,
GOLGA6L1, RP3-499B10.3, BAG4, ZNF391, DEPDC4, GRTP1, OR13I1P, FNIP1, FAM182B, SLC47A2, ALPP, CALN1, PMCHL1, SAR1B, CYP2B6, RP11-52B19.10, RHEX, KRABD4, GABRB2, RP11-694O4.1, SIAH3, MLANA, FNBP1P1, AC105339.1, KCNRG,
SLC22A11, PRORY, RSPH14, SPIRE2, PMCHL2, OR7E59P, PBOV1, CYP4F3, GRIA4, GARIN2, FBXO24, TNFRSF17, PRAM1, C16orf54, ADGRF1, HSFY1, TPI1P1, RYR3, CALM2P2, AC093698.1, CH17-60O17.11, IGHVII-44-2D, SLC22A2, FRG2B, RP3-399J4.4,
LURAP1, CLUHP3, RP11-777F6.3, NUCLEOLINP1, ARHGAP32, FABP7, PPP1R14D, RP11-11M20.2, CFAP418, YY1P1, KIF6, PLA2G4B, NPM1P26, MFSD1P1, SPATA21, VIM2P, C9orf153, FAM3B, DAQB-143M3.10, MYADML, SLC7A10, RP11-207F8.1, FAM221B, RP11-334A14.2, MTND5P21,
PPATP1, PIGFP1, CFAP68, RPL5P6, RPL7AP64, ZNF829, CTD-2349B8.1, RTP1, RP11-146F11.2, ZCCHC7, RP11-290P14.2, BNIPL, AC005281.1, CTD-2372A4.1, ANKRD18EP, TPT1P2, CTD-2501B8.1, RNFT1P2, CRX, GDI2P1, DPH6, AARD, PRSS27, BCKDHB, NYAP2,
RP11-574M7.2, HMGN1P35, PLA2G2D, MRLN, RADIL, TMC4, IMPA2, RP11-177B4.1, SMIM19, RP11-64C12.3, THAP6, DPYSL5, LRRIQ3, PRXL2C, GTF2IRD2P1, TMEM145, CYP27C1, XPOTP1, RP11-362F19.2, DCX, DR1, CTD-2299E8.1, SRPK3, RP3-468K18.6, KRTAP9-6,
LRRC37A, DYNLT2, CEACAM5, CFAP263, ARHGAP8, ANKRD30BP2, OR7E126P, ATF4P4, FTLP10, PATL2, HOXC9, CCDC27, AGXT, RPL9P18, RGR, INPP5B, PEX5L, MROH7-TTC4, CFAP97D1, PSTK, OLAH, RP11-367E12.4, GNAZ, TSPAN10, KHDC1,
CTCFL, HSPB1P1, CHRNG, FMO1, GPLD1, PIGB, ARID5B, DENND2C, MAP3K13, GIPR, SNTG1, FZD3, GOLGA6L7, RPL7P41, MRO, SCN2B, KATNAL2, ZNF492, RIMKLA, HNRNPCP1, LGALS14, RPH3A, XRRA1, YWHAEP5, UGT2B11,
SHH, RAET1K, TMEM266, MRPS31P5, ZNG1E, ZNF385C, LAMC3, PCDHGA8, FCAR, SFR1, BCORP1, HCAR1, CASP8, RUNDC3A, ING1, ZNF567, WDR31, ZC2HC1C, FAAP24, PPHLN1, SRGAP3, TMEM41B, SLC15A1, FAM227A, MIR9-1HG,
KCNC2, TTC21A, PIPOX, ZNF273, ZNF227, MAS1, ZNF345, CENPP, TTYH1, CPLX4, ALOX15, SH2D3A, ZFAND4, NKAP, MRPS17P1, TRPM8, RP11-111M22.2, CA14, SLC24A4, ASCC1, ELAPOR1, TMEM67, AC010886.2, ZNF717, ARL11,
THAP5, CGAS, PLEKHD1, FRRS1L, OPRD1, GTPBP10, DMAC2L, RP11-762H8.2, MOB4, MARVELD3, EFCAB11, RNASEH2B, NUBPL, COQ10B, ZFP82, RPL12P1, AC010287.1, RP5-994D16.11, PYGM, RP11-113C12.2, MCF2L2, CYP1A2, UBE2D4, SALL3, TMC5
